microRNA set: Med20
Species: Mus musculus
Database: miEAA, miRTarBase mature

microRNAs (6):
mmu-miR-124-3p, mmu-miR-290b-5p, mmu-miR-466f-3p, mmu-miR-466q, mmu-miR-467f, mmu-miR-669c-3p
